DNA-templated DNA replication (GO:0006261)
Mus musculus, miEAA, GO Annotations indirect mature

microRNAs (10):
mmu-miR-1195, mmu-miR-1199-5p, mmu-miR-136-5p, mmu-miR-298-5p, mmu-miR-3065-5p, mmu-miR-3089-5p, mmu-miR-350-3p, mmu-miR-709, mmu-miR-804, mmu-miR-876-5p
